fundus dystrophy
Rattus norvegicus, Rat Genome Database disease ontology annotations

A group of disorders involving predominantly the posterior portion of the ocular fundus, due to degeneration in the sensory layer of the RETINA; RETINAL PIGMENT EPITHELIUM; BRUCH MEMBRANE; CHOROID; or a combination of these tissues.

Identifier: DOID:8501
Synonyms: retinal dystrophies; Retinal Dystrophy
Parent terms: is a eye disease; is a retinal degeneration
Child terms with annotated genes: cone-rod dystrophy (122); Bothnia retinal dystrophy (1); Boucher-Neuhauser syndrome (2); retinitis pigmentosa (259); fundus albipunctatus (6); dystrophies primarily involving the retinal pigment epithelium (6); hereditary retinal dystrophy (2); Retinal Dystrophy, Juvenile Cataracts, and Short Stature Syndrome (1); RETINAL DYSTROPHY AND IRIS COLOBOMA WITH OR WITHOUT CONGENITAL CATARACT (1); RETINAL DYSTROPHY WITH OR WITHOUT EXTRAOCULAR ANOMALIES (1); Myoectodermal Gonadal Dysgenesis Syndrome (2); Retinal Dystrophy, Iris Coloboma, and Comedogenic Acne Syndrome (1); RETINAL DYSTROPHY WITH INNER RETINAL DYSFUNCTION AND GANGLION CELL ABNORMALITIES (17); Retinal Dystrophy, Optic Nerve Edema, Splenomegaly, Anhidrosis, and Migraine Headache Syndrome (1); Retinal Dystrophy with or without Macular Staphyloma (1); Retinal Dystrophy and Microvillus Inclusion Disease (1); Retinal Dystrophy, Early Onset Severe (7); Retinal Dystrophy and Obesity (1)
Evidence codes: ISO sequence orthology

Genes annotated directly (272):
- Sema6b: ISO from ClinVar PMID:25741868
- Cep78: ISO from ClinVar PMID:16199547
- Atf6: ISO from ClinVar PMID:25741868
- Tubb4b: ISO from ClinVar PMID:25741868
- Exosc2 (exosome component 2): ISO from ClinVar PMID:25741868
- Ift27: ISO from ClinVar PMID:25741868
- Nmnat1: ISO from ClinVar PMID:20301475
- Arl6: ISO from ClinVar PMID:15258860
- Cspp1: ISO from ClinVar PMID:25741868
- Znf408: ISO from ClinVar PMID:23716654
- Cep164: ISO from ClinVar PMID:22863007
- Nrl: ISO from ClinVar PMID:11879142
- Crx: ISO from ClinVar PMID:11971869
- Vps13b: ISO from ClinVar PMID:15141358
- Arl2bp: ISO from ClinVar PMID:25741868
- Poc5: ISO from ClinVar PMID:25642776
- Dhx38: ISO from ClinVar PMID:17576681
- Nphp4 (nephrocystin 4): ISO from ClinVar PMID:12205563
- Pex6: ISO from ClinVar PMID:15542397
- Chm: ISO from ClinVar PMID:1044764
- Idh3a: ISO from ClinVar PMID:25741868
- Slc24a1: ISO from ClinVar PMID:12037007
- Whrn: ISO from ClinVar PMID:20352026
- Ofd1: ISO from ClinVar PMID:25741868
- Frmd7: ISO from ClinVar PMID:25741868
- Adam9: ISO from ClinVar PMID:25741868
- Cngb1: ISO from ClinVar PMID:15557452
- Cdhr1: ISO from ClinVar PMID:16199547
- Arl3: ISO from ClinVar PMID:25741868
- Pex1: ISO from ClinVar PMID:10447258
- Invs: ISO from ClinVar PMID:24610927
- Col9a1: ISO from ClinVar PMID:25741868
- Wdr45: ISO from ClinVar PMID:23176820
- Gdf6: ISO from ClinVar PMID:18425797
- Ush2a: ISO from ClinVar PMID:10729113
- Topors (TOP1 binding arginine/serine rich protein, E3 ubiquitin ligase): ISO from ClinVar PMID:17924349
- Rd3: ISO from ClinVar PMID:25741868
- Gnat2: ISO from ClinVar PMID:12077706
- Mertk (MER proto-oncogene, tyrosine kinase): ISO from ClinVar PMID:15111602
- Flvcr1: ISO from ClinVar PMID:17576681
- Dync2i2: ISO from ClinVar PMID:25741868
- Kif3b: ISO from ClinVar PMID:25741868
- Mfn2: ISO from ClinVar PMID:17576681
- Dhdds: ISO from ClinVar PMID:25741868
- Alms1: ISO from ClinVar PMID:11941369
- C3: ISO from ClinVar PMID:25741868
- Cep250: ISO from ClinVar PMID:24780881
- Mvk: ISO from ClinVar PMID:10369261
- Zfp513: ISO from ClinVar PMID:25741868
- Gnptg (N-acetylglucosamine-1-phosphate transferase subunit gamma): ISO from ClinVar PMID:25741868
- Dync2h1 (dynein cytoplasmic 2 heavy chain 1): ISO from ClinVar PMID:22499340
- Cyp4v3: ISO from ClinVar PMID:15042513
- Efemp1: ISO from ClinVar PMID:25741868
- Lztfl1 (leucine zipper transcription factor-like 1): ISO from ClinVar PMID:25741868
- Mapkapk3: ISO from ClinVar PMID:25741868
- Lrp2: ISO from ClinVar PMID:28041643
- Rp9: ISO from ClinVar PMID:12032732
- Rbp4 (retinol binding protein 4): ISO from ClinVar PMID:25741868
- Nyx: ISO from ClinVar PMID:11062472
- Abhd12: ISO from ClinVar PMID:22938382
- Rpgrip1: ISO from ClinVar PMID:11528500; ISO from CTD PMID:12920076
- Nr2f1: ISO from ClinVar PMID:25741868
- Ahi1: ISO from ClinVar PMID:15322546
- Ttll5: ISO from ClinVar PMID:16199547
- Spp2: ISO from ClinVar PMID:25741868
- Best1: ISO from ClinVar PMID:10331951
- Bbs5 (Bardet-Biedl syndrome 5): ISO from ClinVar PMID:17576681
- Lrat: ISO from ClinVar PMID:21217109
- Plk4: ISO from ClinVar PMID:25741868
- Pomgnt1: ISO from ClinVar PMID:25741868
- Prom1: ISO from ClinVar PMID:16199547
- Scaper: ISO from ClinVar PMID:25741868
- Ssbp1: ISO from ClinVar PMID:25741868
- Prpf8: ISO from ClinVar PMID:11468273
- Rhoa: ISO from ClinVar PMID:25741868
- Cacna2d4: ISO from ClinVar PMID:16199547
- Impdh1 (inosine monophosphate dehydrogenase 1): ISO from ClinVar PMID:14981049
- Pcyt1a (phosphate cytidylyltransferase 1A, choline): ISO from ClinVar PMID:17576681
- Pcare: ISO from ClinVar PMID:20398886
- Pax2: ISO from ClinVar PMID:25741868
- Nek2: ISO from ClinVar PMID:25741868
- Agbl5: ISO from ClinVar PMID:17576681
- Pde6g: ISO from ClinVar PMID:25741868
- Slc7a14 (solute carrier family 7, member 14): ISO from ClinVar PMID:25741868
- Rp1l1: ISO from ClinVar PMID:20826268
- Ap5z1: ISO from ClinVar PMID:16199547
- Vcan: ISO from ClinVar PMID:25741868
- Pex7: ISO from ClinVar PMID:17576681
- Inpp5e: ISO from ClinVar PMID:15786477
- Arsg: ISO from ClinVar PMID:25741868
- Sclt1: ISO from ClinVar PMID:16199547
- Lama1: ISO from ClinVar PMID:25741868
- Rdh12: ISO from CTD PMID:18048336
- Pex26: ISO from ClinVar PMID:25741868
- Fzd4: ISO from ClinVar PMID:14507768
- Jag1: ISO from ClinVar PMID:11180599
- Cnnm4: ISO from ClinVar PMID:19200525
- Mief1: ISO from ClinVar PMID:25741868
- Ush1c: ISO from ClinVar PMID:10973247
- Abca4: ISO from ClinVar PMID:10090887; ISO PMID:16546111; ISO from ClinVar PMID:31630094
- Gnat1: ISO from ClinVar PMID:11095744
- Myo7a: ISO from ClinVar PMID:10094549
- Fam161a: ISO from ClinVar PMID:20705278
- Ccdc51: ISO from ClinVar PMID:25741868
- Arhgef18: ISO from ClinVar PMID:16199547
- Bbs7: ISO from ClinVar PMID:12567324
- Idh3b: ISO from ClinVar PMID:25741868
- Ireb2 (iron responsive element binding protein 2): ISO from ClinVar PMID:25741868
- Rho: ISO from ClinVar PMID:10189219
- Cerkl: ISO from ClinVar PMID:14681825
- Tead1: ISO from ClinVar PMID:25741868
- Rp2: ISO from ClinVar PMID:10937588
- Ubap1l: ISO from ClinVar PMID:25741868
- Gnb3: ISO from ClinVar PMID:25741868
- Bbs1: ISO from ClinVar PMID:12118255
- Lrit3: ISO from ClinVar PMID:25741868
- Adgra3: ISO from ClinVar PMID:25741868
- Mfsd8: ISO from ClinVar PMID:19177532
- Mak: ISO from ClinVar PMID:21148103
- Ctnna1: ISO from ClinVar PMID:25741868
- Mtpap: ISO from ClinVar PMID:25741868
- Impg1: ISO from ClinVar PMID:17576681
- Phyh: ISO from ClinVar PMID:10767344
- Pde6h: ISO from ClinVar PMID:22901948
- Bbs4: ISO from ClinVar PMID:11381270
- Nr2e3: ISO from ClinVar PMID:10655056
- Ahr: ISO from ClinVar PMID:25741868
- Asrgl1: ISO from ClinVar PMID:25741868
- Ift74: ISO from ClinVar PMID:25741868
- Ush1g: ISO from ClinVar PMID:25741868
- Fscn2: ISO from ClinVar PMID:28492532
- Bbs10: ISO from ClinVar PMID:20472660
- Dram2: ISO from ClinVar PMID:16199547
- Col18a1: ISO from ClinVar PMID:12415512
- Bbs12: ISO from ClinVar PMID:17160889
- Cfap418: ISO from ClinVar PMID:25113443
- Col2a1: ISO from ClinVar PMID:10706362
- Spata7: ISO from ClinVar PMID:19268277
- Grm6: ISO from ClinVar PMID:25741868
- Cep290: ISO from ClinVar PMID:16199547
- Col11a2: ISO from ClinVar PMID:28492532
- Opa1: ISO from ClinVar PMID:11440988
- Prph2: ISO from ClinVar PMID:10193525; ISO from CTD PMID:28723922
- Aco2: ISO from ClinVar PMID:25741868
- Rom1: ISO from ClinVar PMID:11297544
- Neurod1: ISO from ClinVar PMID:28492532
- Mkks: ISO from ClinVar PMID:12107442
- Ift81: ISO from ClinVar PMID:25741868
- Rpe65: ISO from ClinVar PMID:10766140; ISO from CTD PMID:9326941
- Trnt1: ISO from ClinVar PMID:24033266
- Wdr19: ISO from ClinVar PMID:25741868
- Cwc27: ISO from ClinVar PMID:25741868
- Emc1: ISO from ClinVar PMID:25741868
- Wdpcp: ISO from ClinVar PMID:25741868
- Hmx1: ISO from ClinVar PMID:25741868
- Klhl7: ISO from ClinVar PMID:19520207
- Adipor1: ISO from ClinVar PMID:17576681
- Elovl4: ISO from ClinVar PMID:25741868
- Gucy2e: ISO from ClinVar PMID:10766140
- Adamts18: ISO from ClinVar PMID:25741868
- Adgrv1: ISO from ClinVar PMID:16199547
- Rgr: ISO from ClinVar PMID:10581022
- Fdxr: ISO from ClinVar PMID:25741868
- Ttc8: ISO from ClinVar PMID:16308660
- Lca5: ISO from ClinVar PMID:16199547
- Kif11: ISO from ClinVar PMID:25741868
- Ca4: ISO from ClinVar PMID:17652713
- Ttpa: ISO from ClinVar PMID:25741868
- Pdzd7: ISO from ClinVar PMID:20440071
- Rlbp1: ISO from ClinVar PMID:10102299
- Clrn1: ISO from ClinVar PMID:11524702
- Kiz: ISO from ClinVar PMID:24680887
- Atxn7: ISO from ClinVar PMID:25741868
- Tubgcp6: ISO from ClinVar PMID:25741868
- Clcn3: ISO from ClinVar PMID:25741868
- Bbs2: ISO from ClinVar PMID:11285252
- Capn5: ISO from ClinVar PMID:17576681
- Dnm1l: ISO from ClinVar PMID:25741868
- Impg2: ISO from ClinVar PMID:16199547
- Guca1b: ISO from ClinVar PMID:25741868
- Zfyve26: ISO from ClinVar PMID:25741868
- Rb1: ISO from ClinVar PMID:25741868
- Rbp3: ISO from ClinVar PMID:17576681
- Otx2: ISO from ClinVar PMID:22715480
- Sema4a: ISO from ClinVar PMID:25307848
- Acbd5: ISO from ClinVar PMID:25741868
- Ift172: ISO from ClinVar PMID:17576681
- Abcc6: ISO from ClinVar PMID:10835643
- Rs1: ISO from ClinVar PMID:10220153
- Cdh23: ISO from ClinVar PMID:11138009
- Pitpnm3: ISO from ClinVar PMID:25741868
- Cct2: ISO from ClinVar PMID:25741868
- Rpgrip1l: ISO from ClinVar PMID:25741868
- Aipl1 (AIP like 1 HSP90 co-chaperone): ISO from ClinVar PMID:10615133
- Rgs9: ISO from ClinVar PMID:11262419
- Syt1 (synaptotagmin 1): ISO from ClinVar PMID:15456828
- Zfp423: ISO from ClinVar PMID:25741868
- Prpf6: ISO from ClinVar PMID:17576681
- Pcdh15 (protocadherin related 15): ISO from ClinVar PMID:17576681
- Cngb3: ISO from ClinVar PMID:10888875
- Cabp4: ISO from ClinVar PMID:25307992
- Wfs1: ISO from ClinVar PMID:10679252
- Cc2d2a: ISO from ClinVar PMID:17576681
- Naaladl1: ISO from ClinVar PMID:25741868
- Cnga3: ISO from ClinVar PMID:11536077
- Rp1: ISO from ClinVar PMID:11139241
- Mcat: ISO from ClinVar PMID:25741868
- Crb1: ISO from ClinVar PMID:10508521
- Pnpla6: ISO from ClinVar PMID:25480986
- Dnajc30: ISO from ClinVar PMID:25741868
- Mks1: ISO from ClinVar PMID:23105016
- Gpr179 (G protein-coupled receptor 179): ISO from ClinVar PMID:22325361
- Tspan12: ISO from ClinVar PMID:17576681
- Rims1: ISO from ClinVar PMID:12659814
- Rcbtb1: ISO from ClinVar PMID:25741868
- Reep6: ISO from ClinVar PMID:25741868
- Pde6b: ISO from ClinVar PMID:16199547
- Cdh3: ISO from ClinVar PMID:12445216
- Tulp1: ISO from ClinVar PMID:10549638
- Slc6a6: ISO from ClinVar PMID:25741868
- Hgsnat: ISO from ClinVar PMID:17033958
- Pros1: ISO from ClinVar PMID:10613647
- Cib2: ISO from ClinVar PMID:25741868
- Afg3l2: ISO from ClinVar PMID:25741868
- Ift38: ISO from ClinVar PMID:25741868
- Pde6a: ISO from ClinVar PMID:10393062
- Trpm1: ISO from ClinVar PMID:16199547
- Cacna1f (calcium voltage-gated channel subunit alpha1 F): ISO from ClinVar PMID:10900517
- Ift140: ISO from ClinVar PMID:16199547
- Cfap410: ISO from ClinVar PMID:16199547
- Lrp5: ISO from ClinVar PMID:11719191
- Cfh: ISO from ClinVar PMID:11158219
- Iqcb1: ISO from ClinVar PMID:15723066
- Snrnp200 (small nuclear ribonucleoprotein U5 subunit 200): ISO from ClinVar PMID:19878916
- Kiaa1549: ISO from ClinVar PMID:25741868
- Nbas: ISO from ClinVar PMID:25741868
- Grk1: ISO from ClinVar PMID:22959359
- Rtn4ip1: ISO from ClinVar PMID:25741868
- Yme1l1: ISO from ClinVar PMID:25741868
- Samd11: ISO from ClinVar PMID:25741868
- Slc25a46: ISO from ClinVar PMID:25741868
- Tub: ISO from ClinVar PMID:25741868
- Cln3: ISO from ClinVar PMID:10332042
- Prpf4: ISO from ClinVar PMID:24419317
- Cln5: ISO from ClinVar PMID:25741868
- Sdccag8: ISO from ClinVar PMID:25741868
- Bbs9 (Bardet-Biedl syndrome 9): ISO from ClinVar PMID:16380913
- Oat: ISO from ClinVar PMID:1609808
- Col11a1: ISO from ClinVar PMID:25741868
- Prpf31 (pre-mRNA processing factor 31): ISO from ClinVar PMID:11545739
- Hk1: ISO from ClinVar PMID:25190649
- Prps1: ISO from ClinVar PMID:24961627
- Espn: ISO from ClinVar PMID:24033266
- Dthd1: ISO from ClinVar PMID:25741868
- Usp45: ISO from ClinVar PMID:25741868
- Pde6c: ISO from ClinVar PMID:16199547
- Prpf3: ISO from ClinVar PMID:11773002
- Prdm13: ISO from ClinVar PMID:25741868
- Tmem237: ISO from ClinVar PMID:25741868
- Rpgr: ISO from ClinVar PMID:10480356; ISO from CTD PMID:11857109
- Clcc1: ISO from ClinVar PMID:25741868
- Fbln5: ISO from ClinVar PMID:25741868
- Slc4a7: ISO from ClinVar PMID:25741868
- Rab28 (RAB28, member RAS oncogene family): ISO from ClinVar PMID:25741868
- Cemip2: ISO from ClinVar PMID:25741868
- Cit: ISO from ClinVar PMID:25741868
- Nphp1: ISO from ClinVar PMID:10620543
- Kcnv2: ISO from ClinVar PMID:16909397
- Hars1: ISO from ClinVar PMID:25741868
- Tubgcp4 (tubulin gamma complex component 4): ISO from ClinVar PMID:25741868
- Kiaa0586: ISO from ClinVar PMID:25741868
- Sag: ISO from ClinVar PMID:15234147

Shown not to apply (1):
- Prph2 : no association, ISO PMID:9690896

Further genes annotated to more specific terms (152):
Ppargc1a, P3h2, Rnu6-1, Hivep2, Tmem67, Ccdc28b, Itprid2, Acan, Itm2b, Amh, Poc1b, Lck, Ripk3, Crb2, Arl2, Ptprc, Ripk1, mt-Nd1, Slc35a2, Hgf, Tbx5, Flvcr2, Tbc1d32, Psap, Kcnh2,
Tango2, Hdac6, Pf4, Epg5, Cdkn1a, Prcd, Cep19, Cntf, Sod1, Ift57, Gphn, C1qtnf5, Ift43, Ocrl, Hkdc1, Idh3g, Guca1a, Pmm2, Rnu6-9, Inhba, C20h10orf105, Tlcd3b, Large1, Bbip1, Rims2,
Pten, Cnksr1, Klc4, Ift88, Fgfr2, Ppp2r3c, Htra1, Pogz, Itga4, Tbck, Tfam, Alpk1, Mir204, Ryr1, Rnu4-2, Ift122, Kcnh8, Cat, Mfrp, Stx3, Aifm1, Coq8b, Grin2b, Serpinf1, Ctla4,
Acvr1c, Ccdc66, Pde6b<em1Baek>, Pigt, Il1a, Abcd4, Msto1, Polr3b, Rdh5, Asns, Col4a4, Card9, Rdh11, Cryba1<Nuc1Dbsa>, Rrm2b, Dgkq, Crlf1, Phlda1, Cnga1, Bard1, Ambn, Prkcg, Slc34a3, Klb, Fcgr1a,
Kl, Elac2, Casp7, Clcn4, Cryba1, Otoa, Wdr35, Lman1, Morc2, Cygb, Or4f5, Mt2, Rad21, Magel2, Crebbp, Myo6, Med12, Ppt1, Unc119, Tmem216, Edn1, Ccdc40, Ankrd11, Dse, Agtpbp1,
Bcan, Phf3, Hecw2, Rnu6-8, Sh3rf1, Vdr, Crh, Vegfa, Saxo6, Chd2, Cfap20, Fth1, Vsx2, Pank2, Mc4r, Cux2, Vwa8, Timp3, Ngf, Atp6v1b1, Slc19a2, Sod2, Il1b, Puf60, mt-Atp6,
Zfhx4, Pbx3
